Organism: Rattus norvegicus
Source: Alliance of Genome Resources disease annotations
Evidence codes: IEA electronic annotation

Associated genes (1):
- Myh6 (myosin heavy chain 6): implicated via orthology, IEA based on MYH6 (Hsa), Myh6 (Mmu)

Disease: dilated cardiomyopathy 1EE
A dilated cardiomyopathy that has material basis in mutation in the MYH6 gene on chromosome 14q11.2.
Identifier: DOID:0110453
Synonyms: CMD1EE
Parent terms: is a monogenic disease; is a dilated cardiomyopathy
